Lysine-specific demethylase 4 (KDM4)
Therapeutic Target Database, patented-recorded target

Synonyms: KDM4

Drugs by highest clinical status
Patented: N-oxalylglycine derivative 2 (inhibitor); Pyridine-2,4-dicarboxylic acid derivative 1 (inhibitor); Hydroxamate analog 3 (inhibitor); PMID25468267-Compound-51 (inhibitor); PMID25468267-Compound-54 (inhibitor); N-oxalylglycine derivative 3 (inhibitor); PMID25468267-Compound-48 (inhibitor); Pyridine-2,4-dicarboxylic acid derivative 2 (inhibitor); 2,2-bipyridyl derivative 5 (inhibitor); Pyridine-2,4-dicarboxylic acid derivative 3 (inhibitor); PMID25468267-Compound-53 (inhibitor); 2,2-bipyridyl derivative 3 (inhibitor); N-oxalylglycine derivative 1 (inhibitor); PMID25468267-Compound-52 (inhibitor); Hydroxamate analog 2 (inhibitor); 2,2-bipyridyl derivative 2 (inhibitor); 2,2-bipyridyl derivative 1 (inhibitor); PMID25468267-Compound-49 (inhibitor); PMID25468267-Compound-50 (inhibitor); 2,2-bipyridyl derivative 4 (inhibitor)
